Organism: Caenorhabditis elegans
Source: Gene Ontology annotations
Aspect: cellular component
Evidence codes: IBA biological aspect of ancestor; IDA direct assay

Genes annotated directly (4):
- rab-10 (Ras-related protein Rab-10): located in, IDA PMID:23100538
- unc-31 (Calcium-dependent secretion activator): located in, IDA PMID:17881523
- ida-1 (Receptor-type tyrosine-protein phosphatase-like ida-1): located in, IDA PMID:15180830
- snt-2 (Synaptotagmin 2): is active in, IBA | located in, IDA PMID:23583549

Genes annotated directly: is active in, IBA (5):
- snt-5 (C2 domain-containing protein)
- DH11.5 (C2 domain-containing protein)
- cla-1 (Protein clarinet)
- snt-3 (C2 domain-containing protein)
- snt-1 (C2 domain-containing protein;Synaptotagmin-1)

Further genes annotated to more specific terms (1):
tom-1

GO term: dense core granule
Electron-dense organelle with a granular internal matrix; contains proteins destined to be secreted.
Identifier: GO:0031045
Synonyms: dense core vesicle
Parent terms: is a secretory granule
Child terms with annotated genes: dense core granule membrane (1); neuronal dense core vesicle (1)
